Organism: Mus musculus
Source: miEAA, miRTarBase mature

microRNAs (15):
mmu-miR-129-5p, mmu-miR-149-5p, mmu-miR-181a-5p, mmu-miR-3079-5p, mmu-miR-323-5p, mmu-miR-34b-5p, mmu-miR-362-5p, mmu-miR-466d-5p, mmu-miR-466f-3p, mmu-miR-466i-5p, mmu-miR-466k, mmu-miR-466l-5p, mmu-miR-467f, mmu-miR-7b-5p, mmu-miR-9-5p

microRNA set: Opcml
